Gene list: HP_PROMINENT_NOSE
Species: Homo sapiens
Database: MSigDB 2026.2.Hs, Human Phenotype Ontology
Description: Prominent nose. Distance between subnasale and pronasale more than two standard deviations above the mean, or alternatively, an apparently increased anterior protrusion of the nasal tip. [PMID:19152422]
Exact source: HP:0000448

Members (126):
AARS1 ACER3 ACTB ACTG1 ADAT3 AP1S2 AP4S1 APC2 ASH1L ASPH ATR BCL11B BLM BPTF CDK19 CDK5RAP2 CENPE CENPT CEP120 CHD3 CLTCL1 COG3 COG5 CREBBP CTSK
CUL4B DCAF17 DENND5A DYNC1I2 EBF3 EIF4A3 EMG1 EP300 ERCC2 ERCC6 ERCC8 EXOSC5 EXTL3 FBXL3 FBXO11 FEM1B FGF3 FHL1 FILIP1 FOXP2 GINS3 GJA5 GJA8 GMPPA GNB2
GPC4 H4C5 HIVEP2 HNRNPC HYMAI INPP4A INTU ITGA3 ITPR1 KAT6B LIG4 LMBR1 MAN1B1 MARK2 MAU2 MBD5 MED12 MINPP1 NAV3 NBN NFIX NHS NIN NONO NSUN2
OPHN1 PCNT PDE4D PEX19 PEX3 PGM2L1 PLAAT3 PLAGL1 PLK4 PMM2 POC1A PSMB8 PSMD12 PTBP1 PTPMT1 PUM1 QRICH1 RBBP8 RBSN RLIM RNU4ATAC RUSC2 SLC6A1 SLC6A11 SLF2
SMC5 SMG8 SNRPN SOX6 SPART SPOP SRCAP STAG2 STIL STIM1 TAF4 TAF6 TBC1D32 TMEM94 TTC5 TTI2 UFC1 UGGT1 UNC80 USP9X WARS1 WDR73 WNK3 ZFX ZNF668
ZNF699
